# MYH11

Organism: Homo sapiens
Source: miEAA, miRTarBase mature

microRNAs (46):
hsa-miR-106a-3p hsa-miR-1182 hsa-miR-122-5p hsa-miR-1237-5p hsa-miR-1267 hsa-miR-1273h-5p hsa-miR-128-1-5p hsa-miR-128-2-5p hsa-miR-1296-3p hsa-miR-130a-3p hsa-miR-130b-3p hsa-miR-1322 hsa-miR-301a-3p hsa-miR-301b-3p hsa-miR-30b-3p hsa-miR-30c-1-3p hsa-miR-30c-2-3p hsa-miR-3135b hsa-miR-3652 hsa-miR-3666 hsa-miR-367-5p hsa-miR-3689a-3p hsa-miR-3689b-3p hsa-miR-3689c hsa-miR-4295
hsa-miR-4423-5p hsa-miR-4430 hsa-miR-4447 hsa-miR-4472 hsa-miR-4481 hsa-miR-4488 hsa-miR-454-3p hsa-miR-4697-5p hsa-miR-4745-5p hsa-miR-504-3p hsa-miR-593-3p hsa-miR-6501-5p hsa-miR-660-5p hsa-miR-6779-5p hsa-miR-6780a-5p hsa-miR-6781-5p hsa-miR-6788-5p hsa-miR-6846-5p hsa-miR-6848-5p hsa-miR-744-3p hsa-miR-887-5p
